sphingosine N-acyltransferase activity
Bos taurus, Gene Ontology annotations

Catalysis of the reaction: acyl-CoA + sphingosine = CoA + N-acylsphingosine.

Identifier: GO:0050291
Synonyms: ceramide synthase activity; dihydroceramide synthase activity
Parent terms: is a acyltransferase activity, transferring groups other than amino-acyl groups
Aspect: molecular function
Evidence codes: IBA biological aspect of ancestor; IEA electronic annotation; ISS sequence or structural similarity

Genes annotated directly (6):
- CERS1 (ceramide synthase 1): enables, IEA
- CERS2 (ceramide synthase 2): enables, IEA; ISS; IBA
- CERS3 (ceramide synthase 3): enables, IEA
- CERS4 (ceramide synthase 4): enables, IEA; ISS; IBA
- CERS5 (ceramide synthase 5): enables, IEA; IBA
- CERS6 (ceramide synthase 6): enables, IEA; IBA
